Kinase: CDK2 (cyclin dependent kinase 2)
Species: Homo sapiens
Database: KEA3, Cheng.KSIN library
Content: kinase-substrate interactions compiled by Cheng and colleagues

Substrates (248):
VIM ZC3H18 POU2F1 TSLIG2 KMT2B EIF4A3 TP63 NR1I2 ANKLE2 RPL11 EZH2 EYA3 MTHFD1L DNM2 CENPF APC POLL BTG1 MRTFA C1orf198 MCM3 FAM168B AKIRIN2 CNOT12 MARCKS
HMGN5 MCM2 NPAT ARID1A RBM27 MKI67 QTRT1 THRAP3 CDKN1A LRCH3 CDT1 PRRC2A IMPDH2 EIF2A GMPS NOSIP TERF2IP PRPF31 MCL1 TBCE NUFIP2 UBXN1 NUP153 NUCLEOLIN ADD3
RB1 SNAPIN LMNB2 ZYX SORBS3 ILRUN NDE1 CTTNBP2NL AMOT GTF2F1 TCOF1 TUBG1 HNRNPUL1 NUMA1 BOD1L1 SRSF11 TCF3 DIAPH3 BACC1 CCDC6 NCAPH STMN1 ZC3HC1 PRKAR1A DNM1L
DNMT1 RAD9A SRSF9 PDS5B TK1 PABIR1 ANKRD17 CDKN2D HNRNPH1 RPL12 CC2D1A SNW1 RBL2 TPR ALDH5A1 SPAG9 BRCA1 NUCKS1 MICALL1 FOXK2 ILF3 CHD4 PYCR2 SIRT2 BAZ2A
LIG3 ORC2 TP53BP1 EML3 ZBTB16 CHD7 HNRNPH2 CDC25C ZMYM3 CTTN PTHLH MTA1 SLAIN2 INO80E TP73 XRCC1 SKP2 GIGYF2 EFHD2 IREB2 CRMP1 GRK2 EEF2 CDKN1B RUNX1
NOB1 EIF4G1 CHEK1 HNRNPD CDC6 UHRF1 ATF2 RBL1 MDC1 SF3B1 PBRM1 ZNF609 LRWD1 CIC MED1 CCNA2 PHF6 VIPAS39 TSR1 TOR1AIP1 GORASP2 PGR NUP98 ID3 SUDS3
MACF1 NPM1 PPP1CA CRTC2 FOXC1 NUDC INCA1 ESR1 MCM4 HIRA RRM2 CDX2 BARD1 KDM2A POLR2A CDC5L DMAP1 ORC1 UBE2O FOXO1 TANC1 TPX2 LARP1 H1-1 PYCR1
AARS2 RALY SRRM1 ZHX1 DBNL ELF4 RBBP8 SPDL1 PRPF3 RPS27 MCM7 ARID4A MRPS18B NUP133 CDK16 GTF2I UBE2A RRN3 SCML2 SAMHD1 ATRIP ADD1 DHX38 DPF2 HMGA1
CALD1 JPT2 RPS3 TSPYL2 H1-4 SUPT5H UNG SUPT6H PPP1R35 PARP10 NELFA LIG1 CAMSAP1 TERF2 FOXM1 RAD18 DLG1 AFDN KIF22 SNRNP70 MTA2 PPP1R12C CDC7 ARHGAP19 DTL
TOPBP1 PAICS ITGB3BP ELAVL1 PELP1 GATAD2A EPB41L3 TFAM XRCC6 PTPN2 DDX3X RPS27L ZC3H11A DPYSL3 DLGAP5 TFCP2 NUP107 HNRNPK CCNE1 C9orf40 ERAL1 SETDB1 TP53
